# S-formylglutathione hydrolase activity

Organism: Pseudomonas aeruginosa PAO1
Source: Gene Ontology annotations
Aspect: molecular function
Evidence codes: IBA biological aspect of ancestor; IEA electronic annotation

Catalysis of the reaction: S-formylglutathione + H2O = formate + glutathione + H+.

Genes annotated directly (1):
- PA3628 (esterase): enables, IEA; IBA

Identifier: GO:0018738
Parent terms: is a thiolester hydrolase activity
